GO term: L-aspartate dehydrogenase [NAD(P)+] activity
Species: Mus musculus
Database: Gene Ontology annotations
Description: Catalysis of the reaction: Catalysis of the reaction: L-aspartate + NAD(P)+ + H2O = oxaloacetate + NH4+ + NADPH + H+.
Identifier: GO:0033735
Parent terms: is a amino-acid dehydrogenase [NAD(P)+] activity
Aspect: molecular function
Evidence codes: IEA electronic annotation

Genes annotated directly (1):
- Aspdh (aspartate dehydrogenase domain containing): enables, IEA
